# immunodeficiency 130 with HPV-related verrucosis

Organism: Homo sapiens
Source: Alliance of Genome Resources disease annotations
Evidence codes: IAGP association of genotype and phenotype

A primary immunodeficiency disease that is characterized mainly by the onset of warts and verrucous or plaque-like skin lesions associated with HPV infection, usually in the first 3 decades of life and that has material basis in homozygous mutation in the IL7 gene on chromosome 8q21.

Associated genes (1):
- IL7 (interleukin 7): implicated, IAGP

Identifier: DOID:0061171
Synonyms: epidermodysplasia verruciformis 5; epidermodysplasia verruciformis, susceptibility to, 5; EV5; IMD130; immunodeficiency 130
Parent terms: is a autosomal recessive disease; is a combined immunodeficiency; is a T cell deficiency; is a epidermodysplasia verruciformis
